alpha-L-fucosidase activity (GO:0004560)
Homo sapiens, miEAA, GO Annotations indirect mature

microRNAs (5):
- hsa-miR-30a-5p
- hsa-miR-30b-5p
- hsa-miR-30c-5p
- hsa-miR-30d-5p
- hsa-miR-30e-5p
